GO term: positive regulation of Wnt signaling pathway, planar cell polarity pathway
Species: Xenopus tropicalis
Database: Gene Ontology annotations
Description: Any process that activates or increases the frequency, rate or extent of Wnt signaling pathway, planar cell polarity pathway.
Identifier: GO:2000096
Synonyms: positive regulation of PCP pathway; positive regulation of Wnt receptor signaling pathway, planar cell polarity pathway; positive regulation of Wnt receptor signalling pathway, planar cell polarity pathway; positive regulation of Wnt-activated signaling pathway, planar cell polarity pathway
Parent terms: is a positive regulation of non-canonical Wnt signaling pathway; is a regulation of Wnt signaling pathway, planar cell polarity pathway
Regulates: positively regulates Wnt signaling pathway, planar cell polarity pathway
Aspect: biological process
Evidence codes: IBA biological aspect of ancestor

Genes annotated directly (1):
- plekha4 (pleckstrin homology domain containing, family A (phosphoinositide binding specific) member 4): involved in, IBA
